Organism: Homo sapiens
Source: TFLink, small-scale evidence

Targets (15):
- HLA-DOA (major histocompatibility complex, class II, DO alpha): inferred by curator [KEGG_via_DoRothEA, TRRUST]; PMID 29087512, 11258423, 27899662
- HLA-DQA1 (major histocompatibility complex, class II, DQ alpha 1): inferred by curator [KEGG_via_DoRothEA, TRRUST]; PMID 29087512, 11258423, 27899662
- HLA-DRA (major histocompatibility complex, class II, DR alpha): inferred by curator [KEGG_via_DoRothEA, TRRUST]; PMID 29087512, 11258423, 27899662
- HLA-DOB (major histocompatibility complex, class II, DO beta): inferred by curator [KEGG_via_DoRothEA, TRRUST]; PMID 29087512, 11258423, 27899662
- HLA-DRB1 (major histocompatibility complex, class II, DR beta 1): inferred by curator [KEGG_via_DoRothEA, TRRUST]; PMID 29087512, 11258423, 18723135, 27899662
- HLA-DPB1 (major histocompatibility complex, class II, DP beta 1): inferred by curator [KEGG_via_DoRothEA, TRRUST]; PMID 29087512, 11258423, 27899662
- HLA-DMB (major histocompatibility complex, class II, DM beta): inferred by curator [KEGG_via_DoRothEA, TRRUST]; PMID 29087512, 11258423, 27899662
- HLA-DQB1 (major histocompatibility complex, class II, DQ beta 1): inferred by curator [KEGG_via_DoRothEA, TRRUST]; PMID 29087512, 11258423, 18723135, 27899662
- HLA-DQB2 (major histocompatibility complex, class II, DQ beta 2): inferred by curator [TRRUST]; PMID 29087512, 11258423
- HLA-DMA (major histocompatibility complex, class II, DM alpha): inferred by curator [KEGG_via_DoRothEA, TRRUST]; PMID 29087512, 11258423, 27899662
- HLA-DRB3 (major histocompatibility complex, class II, DR beta 3): inferred by curator [KEGG_via_DoRothEA, TRRUST]; PMID 29087512, 11258423, 27899662
- HLA-DRB4 (major histocompatibility complex, class II, DR beta 4): inferred by curator [KEGG_via_DoRothEA, TRRUST]; PMID 29087512, 11258423, 27899662
- HLA-DRB5 (major histocompatibility complex, class II, DR beta 5): inferred by curator [KEGG_via_DoRothEA, TRRUST]; PMID 29087512, 11258423, 27899662
- HLA-DQA2 (major histocompatibility complex, class II, DQ alpha 2): inferred by curator [KEGG_via_DoRothEA, TRRUST]; PMID 29087512, 11258423, 27899662
- HLA-DPA1 (major histocompatibility complex, class II, DP alpha 1): inferred by curator [KEGG_via_DoRothEA, TRRUST]; PMID 29087512, 11258423, 27899662

Transcription factor: RFXAP (regulatory factor X associated protein)
